microRNA set: NONHSAG007009
Species: Homo sapiens
Database: miEAA, NPInter mature

microRNAs (20):
- hsa-miR-92b-3p
- hsa-miR-130a-3p
- hsa-miR-34c-5p
- hsa-miR-130b-3p
- hsa-miR-520a-5p
- hsa-miR-1271-3p
- hsa-miR-96-5p
- hsa-miR-301a-3p
- hsa-miR-409-5p
- hsa-miR-25-3p
- hsa-miR-449b-3p
- hsa-miR-182-3p
- hsa-miR-301b-3p
- hsa-miR-454-3p
- hsa-miR-449a
- hsa-miR-3666
- hsa-miR-93-3p
- hsa-miR-106b-3p
- hsa-miR-4295
- hsa-miR-19b-1-5p
